Organism: Homo sapiens
Source: ChEA3 tissue library, ovary
Content: genes co-expressed with the factor in samples of this tissue

Co-expressed genes (300):
RP11-216M21.9, GPA33, C11orf40, RP11-552E4.3, OR7D4, RP11-164A6.1, MYO1A, OR5AN1, CXorf66, PHGR1, ZNF235, CLCN1, SSMEM1, APOBEC1, GLYATL3, RAD21L1, OLFM4, RP1-128O3.5, HMGB1P31, EPS8L3, OR7D1P, RPL21P121, ZNF971P, DEFA6, RP11-160N1.11,
RP11-726G23.12, AP000275.64, TRIM60P17, CYCSP38, RP11-230C9.1, CMB9-14B22.1, RP11-123C5.5, RP11-169D4.3, ATG4AP1, RP11-111F5.6, RP11-701B6.1, RP11-68D16.1, RP4-682E18.1, AIFM1P1, CHCHD2P5, RP11-535N6.2, RP11-680G24.1, RP11-43A1.1, AC004004.2, PRMT5P1, DAMA-236L13.19, RP11-432I13.5, MTND4P11, RP11-116B19.2, RP11-807E13.2,
RP11-626A5.2, CH17-248H7.3, SFTPA1, LGALS4, MEP1A, RP11-383G10.3, OR4G11P, GAPDHP42, RP11-504G3.4, ALG3P1, LY6G6D, HMGB1P12, PCDH8P1, RP11-378J18.6, AC004837.3, RPS6P16, FAM238B, UBE2V2P2, RPL7AP65, AC024937.2, RP1-138B7.4, CLLU1, RFKP2, APOOP4, RP11-319C21.1,
AC005077.5, PHB1P14, RPL30P4, CAMKMT, RP11-368M16.7, USP9YP4, SUMO2P3, C9orf57, DUX4L4, TMEM238L, RP5-1061H20.3, RP13-580B18.1, PRH1, CTC-505O3.1, AC009965.1, AC004938.5, PARP4P3, EIF4E2P2, GAPDHP67, RPS15AP24, RP11-1099M24.8, INSL3, PCOTH, RPL7P26, RP11-83M16.1,
HNRNPA1P19, TRIM34, RP1-177A13.1, RPL21P103, RP11-546B8.5, DDC, RP11-366L18.1, AC006539.2, PABPC5, DUX4L28, RSL24D1P4, PIWIL1, AC074121.4, NACAP6, RP1-49C23.1, CTD-2561J22.2, FAM3D, GMCL2, RPS12P18, RP1-7G5.5, ZNF625-ZNF20, RP1-273G13.2, HSPE1P6, CFC1, AADACL3,
RP11-156F23.2, RP11-719K4.3, SFTPC, RP11-73B2.6, C8orf74, SLC18A2, EIF4A2P4, RP11-407P18.1, CTC-308K20.3, RP11-27M5.1, C1orf146, CDX2, DPEP1, STX19, MTCO1P42, VN1R2, KRT18P46, TADA1, RPL12P36, NYAP2, RPS15AP38, CYP2S1, MCRIP2P1, RP11-416L21.1, RP11-1212A22.7,
RP11-662B19.1, RP11-240E2.2, CCT5P1, UQCRBP1, CTD-2515H24.1, NACAP5, HMGB1P9, RP11-301G23.1, AC013262.1, NPIPB7, TPTE2P5, CTD-2224J9.8, KB-226F1.4, PEBP1P2, MS4A5, RP11-26H16.1, GGNBP1, RP11-445N18.3, OTOP1, CTD-2290P7.1, RP11-405A12.1, CLRN3, RP11-603K19.1, CABCOCO1, RP11-64D22.1,
RP11-112N19.2, ARL6IP1P3, STARD6, TPT1P14, SUN5, AC007041.2, HEPH, IGHVII-28-2, ASTE1, SMIM24, RP11-433O3.1, RP11-734J24.1, RP11-366M4.1, SPDYE17, PRH1-PRR4, GALNTL5, ADPRM, AC104634.3, RPL7P45, HSPE1P2, RP11-317B17.3, ARPC3P5, CTD-2183H9.3, PRSS3, RPL23AP78,
RP11-522B15.6, PSMD4P1, PDCD5P2, PFN1P11, LY6G6F, VTI1BP2, KRT18P49, CCDC172, RP11-200A13.2, AC005019.2, RP11-50D9.1, GAS2, RP11-385J1.3, RP1-303A1.1, MLH3, KCNH5, PPIAP19, TXNP4, RP11-681N23.1, LDHC, ENPP6, DUXA, GNL2P1, RPL23AP18, RP11-756A22.7,
RPL23AP15, RP5-878I13.1, RP11-151F5.2, EEF1E1-BLOC1S5, AB019441.29, HMGCS2, RPS20P2, DSG3, RPL37P1, RP11-400K9.1, GUCY2C, AC097711.1, RPS4XP5, TFF3, ALDH9A1, SPMIP4, GPR15LG, AP000281.1, ZNF209P, RP11-466F5.4, ZNF18, GPR32, RP11-255M6.1, APOOP5, TRAT1,
RPL13AP23, RP11-84H6.1, AC068533.7, ZGRF1, RP11-329A14.1, EEF1A1P21, CES2, SERGEF, PSG1, CD160, LRRC31, SPATA7, TMPRSS12, SPINT3, C1QTNF9B, C10orf67, SLC8A3, CH17-39B16.1, SLC25A5P3, ABCC11, RP11-336N8.3, ABCC12, RP11-611L7.2, ZNF845, GAPDHP59,
THAP10, RP11-259F16.3, PSPHP1, PAICSP1, RP11-429P3.2, VTI1BP1, NF1P9, OR4G1P, RP11-12D5.5, AHCYP4, ZNF184, PPP1R42, HCN1, FDPSP8, KRT18P66, R3HDML, ZNF449, RNASEH2B, PARPBP, KRT18P48, RPL21P65, PPIAP33, PPIAP6, RPL3P10, CTD-2538A21.1

Transcription factor: ZNF624 (zinc finger protein 624)
